# Gelatinous ascites

Organism: Homo sapiens
Source: Enrichr library Rare Diseases AutoRIF ARCHS4 Predictions
Set type: genes associated with a disease
Resource: https://amp.pharm.mssm.edu/geneshot/

Genes (200):
IFNGR2, CDHR5, FLVCR2, MINK1, ZDHHC5, MISP, ACSL5, ATP13A3, PIM3, USP12, BTNL8, ANPEP, PHGR1, ZC3H12A, TSPAN8, SNX9, NHERF4, MUC13, MMP19, TNFAIP2, SDCBP2, EMILIN2, TJP2, MSC, GPR84,
HELZ2, CTSA, PLCB3, ARHGAP31, STAB1, TEP1, TPCN1, MYO9B, TDP2, KHNYN, IL13RA1, SLC43A2, OGFR, CTSD, ANXA11, TMEM127, AOC1, APH1A, CD4, TMBIM1, LASP1, CTSZ, FOSL2, LGALS4, CTSB,
TNFRSF14, FAM3D, PLEKHO2, LRP10, CASP5, RIPK1, CDX1, VASP, SLC36A1, ADORA2A, SOCS3, ISY1-RAB43, CLDN23, PPARD, IRAK2, EHBP1L1, NINJ1, MAPK13, TBC1D2B, EPS8L3, CXCL3, CXCL16, ISX, MOGAT2, ARHGEF2,
VILL, VDR, CHMP4B, CANT1, MEP1A, DNM2, TLR2, GAA, C1QC, KCNQ1, SBNO2, ZNF710, NUCB1, RAB20, ETS2, ARHGEF11, IL1RN, CD163, RNF19B, MVP, PFKFB3, FURIN, CDH17, BCL3, PLAUR,
CD68, C1QA, RAPGEF1, MOB3C, ICAM1, FBRS, LILRB4, ST14, GUCY2C, ZNRF2, TMEM54, SUSD6, LGALS9, LAMP1, NFKB1, ADAMDEC1, SECTM1, SRC, CREG1, CCL15-CCL14, ARAP1, FCGRT, MGAT4B, SPHK1, SELENOP,
AMPD3, SPSB1, MAN2B1, ELF4, GAK, PIK3R5, TNIP1, CLCA1, MAPKAPK2, MYO1D, RAB7B, NFKB2, TRAPPC10, ABCD1, TMEM63B, ELL, TOM1, SIGLEC1, SDF4, IER3, SIRPA, CCRL2, GPA33, MGAT1, UPF1,
PRR15L, PILRA, SLC15A3, GRAMD1A, TRIM25, TYMP, TGOLN2, METRNL, CCR5, HSD11B2, TNFRSF1B, TCIRG1, COXFA4L3, ENTPD8, PLEKHM2, RELB, RAB5C, NBL1, TRIP10, FCGBP, FABP1, INF2, TNFRSF1A, PTPN1, LILRB2,
LHFPL2, EHD1, CEBPB, TRAF1, MYO1A, PRKCD, AP5B1, CLRN3, WDR1, SQOR, CES2, PSAP, GRINA, PACSIN2, ESRRA, SOD2, TICAM1, STAT6, KRT20, UNC93B1, GRN, RAB35, MTMR11, PARP4, BTNL3
